Organism: Homo sapiens
Source: miEAA, NPInter mature

microRNAs (87):
hsa-miR-106a-3p hsa-miR-1227-3p hsa-miR-1236-3p hsa-miR-1248 hsa-miR-1255a hsa-miR-1255b-5p hsa-miR-127-3p hsa-miR-1270 hsa-miR-1276 hsa-miR-1285-3p hsa-miR-1298-5p hsa-miR-1302 hsa-miR-138-1-3p hsa-miR-141-3p hsa-miR-142-3p hsa-miR-190a-5p hsa-miR-190b-5p hsa-miR-196a-3p hsa-miR-196b-3p hsa-miR-198 hsa-miR-199a-3p hsa-miR-199b-3p hsa-miR-19a-3p hsa-miR-202-3p hsa-miR-205-3p
hsa-miR-2110 hsa-miR-219a-5p hsa-miR-22-3p hsa-miR-27a-3p hsa-miR-27b-3p hsa-miR-299-3p hsa-miR-30c-1-3p hsa-miR-30c-2-3p hsa-miR-3121-3p hsa-miR-3129-5p hsa-miR-3132 hsa-miR-3150a-3p hsa-miR-3162-5p hsa-miR-3175 hsa-miR-3185 hsa-miR-3189-3p hsa-miR-335-3p hsa-miR-384 hsa-miR-4260 hsa-miR-4270 hsa-miR-4279 hsa-miR-4287 hsa-miR-4298 hsa-miR-4300 hsa-miR-454-3p
hsa-miR-491-3p hsa-miR-493-3p hsa-miR-513a-3p hsa-miR-516a-3p hsa-miR-516b-3p hsa-miR-520g-3p hsa-miR-548a-5p hsa-miR-548b-3p hsa-miR-548c-3p hsa-miR-548d-3p hsa-miR-548h-5p hsa-miR-548i hsa-miR-548j-5p hsa-miR-548k hsa-miR-548l hsa-miR-548n hsa-miR-548p hsa-miR-548t-5p hsa-miR-548w hsa-miR-559 hsa-miR-577 hsa-miR-601 hsa-miR-606 hsa-miR-617 hsa-miR-620
hsa-miR-629-3p hsa-miR-633 hsa-miR-635 hsa-miR-647 hsa-miR-671-3p hsa-miR-6884-5p hsa-miR-877-3p hsa-miR-890 hsa-miR-920 hsa-miR-936 hsa-miR-939-5p hsa-miR-98-5p

microRNA set: UBXN8
